# ZNF98 (zinc finger protein 98)

Organism: Homo sapiens
Source: ChEA3 tissue library, fibroblast
Content: genes co-expressed with the factor in samples of this tissue

Co-expressed genes (300):
DHRS2, RP11-561N12.2, PSG9, ZNF727, FTCD, RPS4XP6, ZNF723, NKX2-1, KRT18P42, HNRNPA3P14, AC002310.17, OR7E19P, RP11-84H6.1, ENO1P1, ZNF729, RP3-407E4.4, CNN2P7, RP11-490H24.5, RP11-312J18.5, ZFP30, SLC9A3P2, PPIAP31, EIF2S3B, MSH6, ESCO2,
UBE2MP1, KRT18P33, FRG2EP, ZNF676, CFL1P3, EEF1A1P42, CTC-281F24.2, ZNF493, CHMP4BP1, MSH2, KRT18P38, KRT18P16, SFTA3, RP11-153M3.1, NPM1P29, FEM1A, RPL6P12, CCT5P1, EEF1A1P13, PPIAP26, CCDC144NL, HNRNPA1P32, NKX2-8, MPPED2, RP11-535M15.2,
CBX3P5, RPL13P, RP11-516A11.1, KRT18P2, ZNF699, HSP90AB3P, KRT18P36, C1QL4, RPS10P27, RP3-375P9.2, KRT18P25, HMGB1P12, EIF4HP1, HNRNPA1L3, RP11-534L20.4, AC138744.2, RP11-159H22.1, HNRNPA1P50, ARF1P2, CBX3P1, VDAC1P5, ALPG, AHCYP4, RPS4XP22, CCT5P2,
KRT18P20, RPS10P28, CFAP251, RPL7AP6, PKMP1, EIF4BP5, RP11-7D5.2, PHB1P7, RP11-568G20.2, MESTP3, RP11-79L9.2, SEPTIN7P8, TPI1P1, HNRNPA3P3, RPS27P29, AACSP1, CTC-534B23.1, AC083873.4, CTBP2P5, RP11-613E4.5, GABARAPL3, RPS4XP2, RP11-760D2.10, ZNF849P, XRCC6P4,
SLC4A1, NPM1P46, OR7H1P, AC002075.4, RPL10L, RPL23AP2, BCHE, HNRNPA3P6, HNRNPA1P35, RP11-193H5.2, KRT18P34, TTL, RPL36A-HNRNPH2, CAP1P2, RPS3AP52, RPSAP9, RP11-451H23.2, ZNF733P, SUMO2P6, H1-2, BANF1P3, UQCRHL, MEIOB, ZNF738, ZNF730,
RPL21P108, AC098817.5, HNRNPA1P39, HMGB1P13, LDHAP7, TPM3P4, ZNF679, RP11-300D11.3, RPS6P25, HNRNPA1P38, RP11-501C14.9, DDX18P5, ANXA2P2, THAP12P8, H2AC18, RPL7AP7, LRPPRC, RP11-533F5.2, ZNF479, RP11-175P19.2, HNRNPA1P71, HMGB1P11, PSMC1P10, RP11-32B5.1, CTD-2347I17.1,
UBBP4, NPM1P22, CTD-3105H18.16, PCNPP5, RP3-347M6.2, PPIAL4A, CBX3P9, H2BC8, AC138645.2, H2BC12, CALM2P3, RPL5P28, CTD-2063L20.1, PTGES3P3, RPL5P12, H3C8, RP11-889L3.1, AC092106.2, AC016712.2, RP11-55K22.2, RP1-159M24.1, RPS3AP49, RPL19P21, TTC4P1, AC019050.1,
RP11-188I24.1, PGAM1P10, H1-4, RPL23AP71, ZNF492, RPL13P2, IBA57, ACTBP11, AC005795.1, RP11-21I4.2, RP5-859M6.1, RP11-364B6.2, GAPDHP60, TP53AIP1, RP11-281J9.1, AC002069.5, NPM1P9, CHCHD3P3, TPM3P7, NPM1P48, H2BC5, THRAP3P1, TUBB1, ARHGEF10, RPS24P6,
RP11-706O15.8, RP11-728C8.1, RP3-401D24.1, RPL5P25, ANKRD30BP3, SETP2, PSG1, ZNF542P, PRMT1P1, CDC42P6, KRT8P44, NACAP2, RP11-110J1.2, SUMO2P17, H3C15, H3C14, PHB1P18, NPM1P45, CALM2P1, RPL19P20, PKMP5, AC005229.7, RPSAP75, SLCO4A1, RPS4XP8,
AC006539.2, RP11-598O12.1, SLX9P1, RPS10P14, SUMO3, ZNF969P, ATF6, FDPSP1, GM2AP1, RPL7P21, SKA2P1, HNRNPA1P47, FAM220A, TBXA2R, DYNLL1P1, RP11-297L17.6, H2BC27P, DPPA4, MAG, RP11-274B21.12, RPS18P6, HNRNPA1P28, YWHAEP5, AC004129.9, PA2G4P4,
EEF1B2P7, LHX2, RPL29P25, VDAC1P8, H2BC13, RP11-430L17.1, SETP21, LDHAP5, MAGEB6, RPL13AP3, AC092569.2, H2BP2, ZNF257, ERHP1, SLC35E3, OGFR, ZNF273, HSPA8P9, ZNF208, TK1, NPM1P5, RP11-53I6.1, HADHAP1, RRP1, ANKRD1,
KIAA2012, RP11-24M17.3, IL9RP3, CLIC4P2, NPM1P31, HNRNPA1P4, NPM1P21, LMNB1, HNRNPA1P51, RPF2P1, XRCC6P2, ARHGAP44, AC025750.7, DDX27, AC136289.1, RP11-99E15.3, RP11-382J24.2, RP11-140L24.4, RPL21P18, BTF3L4P4, KBTBD11-OT1, RPS4XP11, HSPD1P9, NEDD9, RP11-416N13.1
